Organism: Homo sapiens
Source: Enrichr library ENCODE Histone Modifications 2015
Set type: genes marked by a histone modification in a cell type, from ChIP-seq
Resource: http://genome.ucsc.edu/ENCODE/downloads.html

Genes (2074):
LOC100507588, TRIM2, LOC400891, AR, CPED1, GRIN3A, ITGAV, PDE3B, FBXL19, WWC2-AS2, PSTPIP2, NIPAL4, KCNIP4, MDH1, GLUD2, PI4K2A, TOMM20L, KIF13B, INO80D, CALCRL, NFATC2, SNORA48, MAN2A1, MAIP1, AKAP13,
FSIP1, MANSC1, TLCD5, C3orf38, ZNF843, ECHDC2, FMNL1, HERC3, SIMC1, SMIM13, RPA1, SLC25A51, NUAK1, NPAS3, JDP2, NBPF1, FOXA1, TLCD4-RWDD3, IST1, CDKL1, ECI1, STX3, IVD, CENPT, TOMM70,
CCDC144BP, RHOV, CIDECP1, FAXC, HIP1R, OSBPL9, ALKBH7, COL6A4P1, H2AC25, PRDM16, RORB, CNNM2, SAMD11, KLHL36, SLC12A2, CAPS2, ARL6, ADRA1D, TSPAN10, ZNF440, H2AC13, OAS3, DACH1, CAMSAP1, STPG2,
B3GNT9, DPF2, MPDU1, NCKAP5, RPS10-NUDT3, ISY1, IRAK3, NRAS, NDC1, LRRC37A3, ABCD2, DDX5, DLL1, ATP6V1B2, ANKDD1A, CCDC22, SIX1, HDAC7, CBX5, ZNF682, SOX9, ERMP1, NMRAL2P, HSPA7, CCDC180,
LINC02872, TMEM86A, C6orf132, RXYLT1, PPFIA3, GABPB1, ZNF2, SPRY1, HHIPL1, LOC286190, PPP1R3G, GPRIN3, DISP3, CDIP1, ATP8B3, NRN1, SNX5, MARK2P9, YWHAQ, SPEN-AS1, ELOVL6, PLA2R1, ALDH4A1, ZDHHC21, LOC100506930,
LOC283194, LOC100506649, FAIM, CCDC142, PAN3-AS1, RAB33A, ZFTRAF1, RNF138P1, P2RX5, SNORD68, NUMA1, GALNT16, RPS26, CLHC1, STK11IP, CEP44, MGC2752, WDR87, MIR9-2, DCAF6, RAB43, SP3, PCDHB13, ZMYND11, NEDD4,
TMEM17, H2BC14, ORAI1, H2AC15, CCDC102B, ZNF629, TRAPPC2B, MFSD2B, PCNX4, SOX5, RO60, HFM1, RAB3C, TFPT, RAET1K, CTC1, MIR933, CNPY3, MFGE8, CYB5R2, HECTD4, CBX3, LENG1, HPDL, ZNF625,
CORO7, NFKBID, ARPP19, NEU3, ZNF791, TIMM8A, DCC, FDX1, KLF7, C1orf35, IL6R, SLC2A1, ZDHHC14, ZNF658, NDP, RMND5A, ZNF789, PPP2CB, LITAF, DNAJC6, DIS3L, LOC100134368, LOC642846, FMO4, LOC100131193,
LOC100507217, CDCA2, LY6K, FRMPD1, SMAD3, GABPB2, ADIPOR1, KMT5B, SLC35F2, ZNF335, GALNT6, SRSF8, SPATA33, GFRA2, H4C9, MED22, XAF1, PEX13, PLCXD3, FJX1, CPSF3, RPL39L, C20orf96, ZCCHC14, FIS1,
KIF6, TRERF1, ZFAND3, SLC25A48, NRROS, PLPPR4, C22orf39, SLFN12L, POLR1G, SLC68A1, ZNF318, ACAD11, N4BP2L1, ELOVL3, HCFC1R1, LAP3, RASSF2, ISL1, BTD, STOX2, NOVA1, ADAT3, CDON, VMA22, SP110,
GPR150, MRC2, SPMIP4, LOC100287616, HIPK3, SNORD12C, KIF18B, PIEZO1, SCYL2, GPR173, SNORA84, ANKHD1-EIF4EBP3, SNORA50C, AKR1E2, BCR, MIR4492, LOC100506874, CLVS2, MIR125B1, POM121, GRIA2, FOXP1, NPY1R, YWHAH-AS1, WHAMMP2,
LOC100130950, GPR160, LRTOMT, ISY1-RAB43, DIS3L2, PALM2AKAP2, TBC1D19, ARMCX5, TENT5B, CORO7-PAM16, SIAH1, BRME1, MIR1260B, ZNF718, P4HTM, ATF4, CTBP1-DT, LOC100506207, SNORA81, DRC11, UBE2V2, SMAP2, HECTD1, TM2D1, LOC641467,
COL21A1, SH2B1, IL17D, LOC100499177, PEX39, CRY2, ADRA1B, SMG7-AS1, ARHGAP31, SIRT7, ABHD6, ANKRD36BP2, HOTTIP, RAB27B, SLC9A5, CNKSR2, CCDC90B, H2BC18, FEM1B, CHRDL2, MLKL, PGM1, LINC00954, MIR3678, METTL18,
DNAAF2, ERAP1, SUDS3, MIR21, GSTP1, LRRN3, CITED4, SKOR1, MIR3651, WNK4, ZNF775, KIRREL3, DEPDC7, TEP1, UBN1, DCLK2, EIF2B5, AIFM2, BAALC-AS2, CXXC1, LOC100505702, PCDH9, KLF13, KDM5B, SYT14,
HEXIM1, CCDC117, C22orf15, MBNL3, ZNF33A, TNFRSF10B, PHPT1, DBIL5P, ZNF239, MINAR1, LOC728819, UBLCP1, LRIG3, ICE1, GAS7, KAT2B, ZBTB37, S1PR3, DPH6, NT5E, SPACA5, ZNF783, PIP5KL1, H2AC14, FANCF,
BRPF3, NMB, ZNF473, MINPP1, AHCYL2, ABCE1, UBE3C, DIPK2A, SLIT2, TMTC4, PELP1, WNT2, RALY, UBE2L3, CRELD1, B9D1, COL7A1, ZSWIM2, DNAJC4, FMNL2, CASZ1, PLOD2, PYROXD1, C17orf107, H6PD,
ZNF688, ZNF165, SLC24A3, RNF146, TTYH2, LOC93622, KCTD11, USP10, RARRES1, CRYZ, LOC100129250, NPHP3-AS1, AFG1L, LOC284385, NAA38, WDR26, LEMD2, RNF19B, CTPS2, SMG6, ZNF570, SLC25A33, LHFPL1, AGFG1, HSPB2,
UBE2B, PPP2R5A, OGFR, TTC1, CNN2, KHDC1, PMS2P3, PILRB, SNORD18A, DKFZP434A062, UBXN2B, ANTKMT, MAGI2, CBX6, SSR4, SLC25A38, NONO, BACE2, SMO, SLC19A2, LOC148709, TMEM144, SESTD1, SERHL, APP,
NIPSNAP1, WDR45, HAS2, FBXL13, TXNDC17, CPS1, ANKRD53, TRPC3, LPIN3, AVL9, MRTFA, LOC100506686, RAB33B, ADAM23, LOC728723, SLC71A2, PRKG1, GTF2A1, ZBTB8B, LENG9, TGIF1, SNX33, LHX9, KCTD20, SYT9,
TOMM6, RNF139, C14orf39, CTDSP2, LOC100132352, MLF2, RPS10, IFT80, EML5, H2AC4, ZFP69, PCNT, CCDC28B, GPR161, LAYN, GEN1, EXTL1, FAM185A, PHLDA3, LOC100507055, CR1, SPOCD1, CEP250, SLC19A3, NOS1AP,
KCNAB2, AAK1, PELO, ZNF524, OXCT1, CERS5, TRIM23, EVC, FBXO16, CLMP, PABPC3, MRPS12, AP5B1, SERTAD4, HNRNPUL2, DNAAF11, MROH8, EFNB2, SLC71A1, TRMU, PLEKHA8, ZFY, OXSR1, BROX, SAC3D1,
CDIPT, ANKEF1, MPPE1, CACYBP, IFT172, NFKB1, CCNT1, MAEA, RNF103-CHMP3, MIR1470, UBXN2A, GTF2H2C_2, PPT1, JRK, H1-10-AS1, LOC100240735, LLGL1, C17orf75, RNF150, LOC285074, NFIA, GPR137, INSL6, MARK2, DZIP1L,
RNU4ATAC, IRX1, MEMO1, NAA16, TENT5D, TCP11L1, PITPNC1, EPC2, CBS, RAP2A, ZNF133, TIMM17B, CXCL1, ZBBX, EOGT, DSCAM, ELP1, CYRIB, MCMBP, NPC1, LOC100507173, ELOVL5, SCARNA2, NIBAN2, C1QL4,
C1RL-AS1, PLXNC1, CACNA2D1, KLHL25, ABCG4, ACSL3, MN1, MIR1204, NUP160, VAMP4, LINC00526, TBC1D4, PABPC4L, GLIDR, SNORD74, ADAMTS7, INPP5E, GADD45G, RNF38, NEMP2, PDPR, PTPN21, HCAR1, ARMC8, COL25A1,
ZMYND12, ZNF471, TNRC6B, P2RX5-TAX1BP3, MEIG1, PCDHGB5, SLC4A1AP, CLN5, EPM2A, SDC1, LRRC61, CFH, GLIPR1L1, FCSK, TMEM185B, ZNF493, LINC-PINT, MIR423, ING1, GBP1P1, KCTD16, DPP4, SACK1B, ZDBF2, SNAI3-AS1,
ALDH5A1, LOC100288069, ZNF862, RNF207, MIR4505, FASTKD2, ZNF547, ITGA3, PAM, RPL15, LOC100630923, LOC100129845, LOC440700, FBXO11, ARID2, TP53BP1, ESPL1, COL8A1, TEKT4P2, SLC8A3, MRI1, SIX4, LOC728392, PLSCR1, APOM,
ARHGAP11A, RPSA2, MAP1S, ZNF581, FAS, SPATS2, SRXN1, LOC154872, INSYN2A, SLC22A4, PYGO2, ZNF711, C19orf12, NTN4, LNP1, RBP7, DNAJC7, CCDC61, LGALSL, TRAF3IP2-AS1, STBD1, MIRLET7I, WDR70, MND1, SLC7A4,
PCDHGB3, BRWD3, ZNF784, TMT1A, POLE, TRAF5, RSPO2, H4C1, C2CD5, LRBA, GCLM, PLEKHO1, P2RY6, MIR3656, CDC123, C11orf91, FXR1, APBB3, KCNJ8, MIR1248, PIMREG, SNORD25, ATRN, MINDY3, TRMT2B,
NFE2L2, MARCHF6, CLSPN, MEIS1, RPS15A, SNRPC, SEC11A, HIGD2A, VPS54, PCDHGB7, NOL4L, JARID2, F2RL1, IRX3, MARCHF8, GSTM4, MEGF9, KATNAL2, PLAC9, IRS1, ZFAND1, ELL3, DAW1, ZFP36L1, YAP1,
FAM13C, NFYA, DKK1, DYNC1I1, LIX1L, LOC100506428, TFAP2E, MCM7, PLXDC2, CYB5D1, SNX25, ATG12, LOC643770, EWSR1, CAMK2D, PINX1, NCR3LG1, COA6, LAPTM4A, PGM5P2, COQ6, ZNF804A, INTS15, LOC648809, PSG4,
CERT1, LOC100133091, TBCK, NOCT, RDH14, NUBP1, ZNF837, THSD1, TMEM181, LOC402160, PFKFB4, FAM117A, RNASET2, DPY19L2P3, LENG8, NME6, BYSL, NICN1, ENDOG, ZNF782, TBC1D9B, CGREF1, CCDC77, ZNF792, FHIP1A,
TPCN2, ZNF442, LIF, SNORD49B, ZNF628, MICOS13, E2F2, ZNF829, WDR38, GSTM5, CENPS-CORT, HNRNPDL, GPR75, MOV10, AS3MT, GTF2H2C, MEOX2, ZNF334, ANKRD27, TMEM123, ARFGEF1, RPRM, CCDC185, C1QBP, SOWAHD,
PCDHB3, FZD2, NOG, CDC14B, POLA2, SSH2, FIBCD1, ZNF365, CEP63, LCORL, TFAP4, PNMA8A, WDR82, HDIP1, MAP2K2, THAP7-AS1, FANCG, MIS18BP1, LDHC, PJVK, ITPR2, CASP9, AHCYL1, VSNL1, EDA2R,
PCDHGA10, H2BC6, LOC100128822, CPEB2, EFHD1, ANKMY1, CD2AP, AUTS2, FAM161B, INSYN2B, PIP4K2B, IFT25, BBS5, HSD17B7P2, MPP2, KIF1B, IFT74, ADORA2B, KBTBD3, LOC100128640, CSAD, ABCD1, SATB2, CTSO, LY6S-AS1,
TUBGCP2, NR2F6, DLG1, KDR, SESN3, SHISAL2A, ATRAID, PCLO, RYBP, SNX11, SSBP1, HSD52, ZNHIT1, EFS, LAMC1, LOC100289561, BEAN1, ABHD17B, BCL3, MTCL3, XKR9, FAHD2B, RBKS, KCNJ12, TSLIG3C,
LINC00240, SNORD54, ELAVL2, RPS9, YJU2, KBTBD11, HOXA13, RNU11, PTBP1, MRPL48, TMEM42, DOCK1, ZNF155, PPP2R5E, PLEKHB2, TAF6, ACVR2B, CPOX, YIPF6, YY1AP1, NPL, YTHDF2, ZNF662, CDK2AP2, TLR3,
FUT2BP, NNMT, HS6ST3, ARHGAP44, LDLRAD4, SLC6A6, SVEP1, GPR155, MAPK1, MARCHF4, PRPSAP1, DCAF13, CLCN4, GBE1, EFNA4, FBXL15, FANCE, AGPAT5, EDF1, PBXIP1, RHCG, PTPN11, BAMBI, HMGN4, KPNA3,
FAM43A, LINC03042, CTDSPL2, UBE2I, MIR638, GINS2, TTC9, GTF3C2, WWC2, CBLL1, FAM219B, FMO5, NEK8, ATXN7, TMEM63A, CYLD, CCDC50, AADAT, LOC100507462, FGFR1, MYPN, PRKCA, HEATR6, SNORA7A, EPB41L3,
CIMIP6, ZNF391, GPR162, MADD, PDXDC1, ZNF444, NECTIN1, RPP25, KIF23, NOTO, PLD1, H3C6, PLS1, PRKCE, MAP4, SLC16A9, TSPYL2, BLOC1S6, TAF9, MIR4710, GID8, ENKUR, ALDH16A1, KIF9, RAB21,
ARIH2OS, FAM86C1P, RFC4, SETD7, LTA4H, ICAM1, GALNT5, ST8SIA5, RASSF4, NOL3, RNF10, LINC01465, MIR1539, ZNF16, AGMO, ALOXE3, PARP9, DUSP2, BPTF, H3C2, PPP3CC, GTF3C4, MED13, KCND2, TVP23B,
ZNF343, TERF1, STXBP5, ZBTB44, OTULIN, MEGF8, PHF14, TPT1, NUP62, HTRA2, NUP42, PCBD1, MAP3K6, RGMB, FYTTD1, LOC100507589, SNORA17A, SLC25A10, APOLD1, LINC01546, TTBK2, HSD17B7, PSMD13, RND1, MIR3655,
MAP7, FRRS1L, ARSD, GPN1, ENOX1, METTL8, CA12, HECW2, INPP1, PDCD5, DNAI1, NUS1, MYORG, OCIAD2, UNC45A, PCNX2, XKR8, SCYL3, NAP1L1, TBX6, PLPPR1, UPP1, KAT6B, BPHL, PPFIBP2,
TIMM13, CCSER1, KDM4A, LOC100302401, LYPD6B, CFAP251, THAP10, GOLGA8B, PRNP, STK25, DGKH, IGSF9, HMGN1, CRIP1, FAM184B, ACADL, GSTA4, PRRT1, ANKS1B, TRAPPC4, CECR7, WIPF1, LINC01550, SNORA13, CDH10,
LTBP3, KIF24, ZNRF2P2, LOC340544, KIF9-AS1, ATPSCKMT, UBN2, CRABP2, SIK3, CHORDC1, HERC1, SPCS1, HTATIP2, DNAH14, PLEKHG2, GPATCH1, PAIP1, TMEM132E-DT, ZNF414, SYNE1, SLC39A8, SHTN1, SHMT1, LOC100129387, POC1B-GALNT4,
FAM20A, OSBPL7, TMEM138, GPAT4, PYGO1, CDK5R1, PCDHGB4, RPS8, MED24, CGGBP1, NCAPD2, ATAD2, QKI, TOR1AIP1, RAVER2, GDPD5, BCO1, ZNF510, RCAN1, DYNC2I2, ARID1A, ZBED3, APAF1, PACS2, PEX14,
LOC100133315, MIR3124, NIPSNAP3A, UBE2S, BIRC3, LAPTM4B, LRRC71, TPRA1, ZSCAN21, CRY1, DRC8, PLOD3, SLC37A2, PPP1R12A, PCDHGA1, PUS7, USP34, IQGAP2, STUB1, ZNF544, DNAAF19, PCDHGC5, LOC643037, CMTM6, CDNF,
SNORD60, SYCP2L, LDHA, LAGE3, RIBC1, CDYL2, PRSS12, MRPL11, PROS1, CBX3P2, MARVELD1, BCL2L1, SLIRP-OT1, TUSC3, TMEM217, TMEM167B, NRM, TMEM130, MIR4683, LOC100286793, TRIM7, COPG2, MBLAC1, MRPL4, TMUB2,
STYK1, KCNF1, SCCPDH, ADAM22, MICAL1, MPC2, SLC33A2, MIDEAS, IRX5, LOC645513, VWCE, RPS27L, LOC100506451, SP9, TTC31, JAZF1-AS1, DIAPH1, BACH2, LIG3, SS18L1, CPE, NAALAD2, MANEA, ZNF850, MYO18A,
ZNF777, ST6GAL1, SERF2-C15ORF63, HSPB2-C11orf52, THOC3, LOC100132774, DNMT3B, ZNRF2P1, OTX1, DNPH1, SLC2A8, GLYCTK, AP1G1, GPRC5A, ZNF264, STX8, UAP1L1, SLC1A3, HMGB1, NUMB, SLC25A30, TMEM100, SHISA4, SCRIB, ZNF432,
ZNF587, PTGR3, CHRDL1, AKAP8, LOC100130987, ZSCAN16, CENPM, RNF125, PPP2R3C, ZNF815P, BMS1, CTNNA1, ACOX1, REV3L, CORO1B, PCDHB9, EGLN3, LOC100131366, VAMP3, ALKBH5, GPR37, ITSN1, YEATS4, RFX8, SOX2,
STRIP2, SMAD5-AS1, KLHL18, RALGAPB, TMEM192, DGCR8, SEPTIN7P9, PANK2, DDX1, LINC00472, CMTM7, FMC1, CHLSN, UBAC2, PDCD10, ABRACL, GRB14, ZNF717, RPL23AP82, NELFA, DPYSL2, MRPL36, LMAN2, SIM1, LYSMD2,
ZYG11A, RNF43, APBB1, PCDHGA6, CIRBP, PCDHB15, HERPUD2, KNL1, CDC14A, THAP8, TBL1X, TNFSF13, PCOLCE2, MSANTD2, FER1L5, MFSD1, RAB3B, NPAS2, DPY19L3, MAPKAPK5-AS1, HUNK, CDC25A, CTDNEP1, WBP4, PSIP1,
MIR3661, COL4A3, GPAT3, FKBP8, ANKHD1, PCDHGA4, KIAA0513, PLAA, CDK11A, GLUL, CCDC81, CACNB4, SLC2A13, MDGA1, RBM20, RANBP9, PRICKLE4, PTPN12, LOC647323, CYP7B1, RELCH, SEMA3E, CDK13, VPS36, G6PD,
APLN, PEX11B, HYMAI, INGX, ADAMTS8, HSBP1, PMS2P5, RIMS2, DNAJB12, TMEM131, SLF2, ENO1-AS1, CDH2, PCDHGB2, TNFRSF21, FST, HIPK1, LOC387647, DYNLRB1, STX10, REL-DT, TRPC1, SLC71A3P, FLRT2, ENPEP,
CCDC138, FBXL8, MNT, ASXL1, APOBEC3D, DORIP1, CUL3, PSMB2, SHOX2, TSGA10, HS3ST3B1, PALS2, TMEM201, SCG5, MAP3K21, POC1B, AP1S3, CYB5R5, MIR4638, DEDD2, RCOR1, ARHGEF26-AS1, RPS19, CHST6, ZNF518B,
ZBTB20, JPH2, PROSER2, QDPR, LOXL3, MIR3613, KIF20A, MKRN3, ZNF322, SYN1, MRGPRE, MAST4, LOC646762, TYW1, FLII, ZFP2, COPS8, LANCL2, SNORD55, LNPEP, HDGFL2, CDC7, SRCAP, SPDYA, C5orf24,
NIPA1, HR, EBF2, IFT70A, KPNB1, MACROD1, UNK, CCDC181, VSTM5, PIK3C3, SPTSSA, MIR2682, TTLL11, FOXN2, GLCE, JMY, RHBDL2, LOC100288432, DPY19L2, LOC100630918, PPP6R3, MTARC1, FAM221A, RANBP1, SNTB1,
SH3BGRL2, PBDC1, TAF4, PLCXD2, APIP, TBX2, RAB23, ZNF286A, ATAD3A, TTTY14, PTP4A1, ADGRV1, FAM241B, CTDSP1, LOC100506469, ANKLE1, HOXA5, IFT27, DISC1, INKA2, FABP5P3, NECTIN3, SNX3, MAP3K4, DLG4,
TIGD3, PRDM1, PLPP4, LOC284798, MIR99AHG, CYP51A1, PCDHGB1, CAP2, GALNT2, PCDHGA3, TSNAXIP1, ST7L, EFCAB7, RAB13, STARD4, CAPN1, CPT1C, CXorf38, S100A10, MARCHF9, TMEM53, CORO1A, SEC23A, LOC595101, AXDND1,
ZNF22-AS1, RASA1, ANKRD42, ONECUT1, LOC100505854, MEAF6, REV1, AHR, PCDHA3, ZNF697, FTSJ3, TMEM74, GOLM2, SLC39A10, IGFBP3, BEND5, TIMM9, LOC100128252, BMP2, LRRC34, CD44, ZFYVE28, LOC338799, FAM117B, LINC00574,
FLT1, RHOC, CHPF, AKIRIN2-AS1, NBEA, SEC11C, DSP, LOC100132987, MIR3189, CXCL14, MIR2277, WBP1, METTL23, TMEM221, CCDC122, MYB, TARBP1, TXLNA, TACC3, XKR6, CCDC134, ZNF574, ADRA2A, CHST11, COLCA1,
ULK1, ZNF248, LAMB2, CHAF1B, SH2D3A, CEPT1, MIR1292, BAK1, FGF13, ADM2, RHOB, SH3GL2, ARL6IP4, MKS1, POLG, GPR19, FAS-AS1, ZNF354C, UFC1, CNIH4, ZNF69, KLHL17, ARPIN, LOC389765, MATN2,
SH3KBP1, ZNF140, LRP11, AHCY, LARP1B, TTC23L, MIR760, SNORD1B, CKAP4, HTR7, CSTB, TMEFF1, RPLP1, PRMT2IP, LRRC4C, TMEM91, DYSF, ATP10D, UPF2, DR1, ZNF625-ZNF20, CCDC28A, LOC100506757, MIR4740, CEP97,
TSC22D3, FOCAD, HOXA4, CKAP2, LOC729156, ACIN1, MIR212, COPA, AMOT, FAN1, PPP1R13L, ZNF354B, LOC100288198, AFF2, ARMCX5-GPRASP2, HEXB, PKN3, CXCL2, H3C11, CHMP4A, PGGHG, SP1, SLC52A1, CLN3, LOC283143,
FAM174A, DBF4, ZNF177, H2AC11, ENOSF1, BAIAP2, CHCHD6, MXI1, FBXO45, LOC100131434, YPEL2, PPIL1, CA5B, EBF3, A1BG, CT62, CERS2, EPHB1, SLX4IP, COL1A2, EEF1D, LINC01138, SPATA2, KRT18, ZNF57,
POC1A, MIR3190, SFRP4, NDUFA11, DVL1, HMG20A, RBMS3, MESP2, EREG, PIGU, POM121C, ZNF652, WASH2P, COXFA4L3, TYW1B, MARVELD2, C6orf147, JOSD1, SNORA78, PRDM10, MMGT1, CLPX, DLGAP1-AS1, NEURL3, SGMS2,
RUNX1T1, SFI1, F10, CERCAM, UBR5, ACTC1, PAQR5, RAB2B, HTATSF1, DPY19L1, CALM2, NFE2L3, H2BC12, LDB1, SEMA6A, STON1-GTF2A1L, TBX20, RFTN2, HTT-AS, PSMB5, MOGS, SCAMP2, BCL11A, MIS12, ZNF14,
DNAH12, BOD1L1, CA8, SH3BGRL, ABTB1, LYRM4, PRKAR1B, CARD10, PAXIP1, ADRB2, CFAP73, MBD6, FRMD5, PIGB, APOBEC3C, SNORA14B, EFCAB10, THAP4, TMSB15A, LOC375196, ZNHIT3, PKIG, DARS2, DUSP19, SEC24B,
ZIC1, PCDHGA5, AGPAT1, ZFPL1, PPP3R1, RTL8B, HEXD, DNAH10, CENPO, CC2D2B, C1orf74, PCDH7, WNT10B, TMEM62, MPV17L, OAS1, RAPGEF3, DOLPP1, FBXW11, ASXL3, HNRNPUL2-BSCL2, MBD3, NHLRC4, CYP46A1, MIR4645,
VPS37C, PCDH17, ZNF428, ZNF431, HIGD2B, CEP41, TBC1D1, KAT6A, PDE6D, RAB42, DIAPH2, RBM27, MSX2, NUDT15, HLA-L, GGTA1P, MAP3K1, MIR92B, THEM4, COLGALT2, ILDR2, ADGRA3, TNRC6A, H2AC12, H3-3B,
NUP153, KIAA1958, EMP3, IDE, LOC440600, MIR199B, CD164, H1-10, JTB, SYNPO2, TMEM220, TMEM25, ZNF319, CHD3, ATP6AP2, KIAA0586, ELAPOR1, RUSC1-AS1, H2BC15, SCG2, LOC728084, CFAP144, PCDHB6, CHSY1, HERPUD1,
LOC100506033, ME1, RPUSD2, GPX7, ENKD1, CYP39A1, STON1, GCH1, H4C3, ESM1, JADE2, MAT2A, LRRC56, CENPS, TRIM28, CCDC85B, CYP2S1, CCDC174, IFT70B, EIF5A, ZNF799, TBC1D14, BRWD1, H3C3, OBSL1,
ATXN7L2, BOC, SYNGR4, FBXO25, LACC1, BID, NOPCHAP1, KDM5A, ING5, PAGR1, ZNF771, ZNF740, PTPMT1, DHDH, HAR1B, MYD88, MLST8, MTFP1, NCS1, GARIN5A, PLEKHA2, WASHC2A, PYM1, DNAJC28, BMAL1,
DOCK10, BAG4, PSME1, ZNF747, AARD, IDI1, POU2AF3, ZNF491, MVD, BCL10, NOL8, MRPL53, LYPD5, DCPS, PIGV, ORC4, KHDRBS1, CENPP, JHY, TMTC2, KLC4, MRTO4, EN1, SNRPD3, MCM3AP-AS1,
COL4A4, GLT8D1, HSPA9, DUT, SMURF2, TSPO, B3GAT2, CLCF1, GLRA2, UBTF, NSUN5, VCAM1, GADL1, TACR1, VWA1, KMT2A, ARMC5, FDXACB1, TLL1, TUFT1, PTPRVP, LOC643733, ZXDB, CA13, MTARC2,
DCAF1, MORC2-AS1, P2RX6, TTC32, CABCOCO1, URB1, SIAH2, FAT4, SAMD14, BAZ1A, DHX57, CDK11B, KLHL35, H2AC20, PCDHGA9, GAS2, ZSWIM4, PHF21A, MIR4754, LOC100507032, SLC12A5, PES1, ZC3HAV1L, LOC100507466, CR1L,
DOCK8, PER3, IFI44, TPRN, GPN2, PTPRD, CREB3L1, SLC35E2B, TOB2P1, SNRPA, ZSWIM7, SYNE2, PPIL6, RASA2, TXNL4B, LATS1, ST7-AS1, HOATZ, PBX4, PMS1, KIAA1586, LOC387723, NOP53, CRLS1, SRGAP3,
ROR2, KIAA0753, LRRFIP1, TMEM253, FAM171A1, EIF4G3, PF4, MESP1, LSM1, HOXB4, RAI1, LOC729678, RPP38, OCEL1, KY, LIPG, TRANK1, BMPR2, LOC100288846, SNORD95, LOC643837, APH1A, ZNF709, E2F6, FSTL3,
ZNF787, PSMD6, CHSY3, ELP6, PCDHGA7, RPL27A, PKP1, RNASEH2B, CHRNA5, PFDN4, ZNF702P, H2BP1, MEX3A, PLXNA4, ARPIN-AP3S2, LOC339874, PIGS, MIR3936HG, MPZL3, UGT8, GPR75-ASB3, CNPY2, ART5, GARS1, GNG8,
CTHRC1, SOX12, SPRED1, MYCBP2, NPRL2, ZNF101, LGR4, ARHGEF17, ZNF84, ZFYVE9, CEP170, LYN, FZD8, RAB40C, PSMD1, PPP1R35, GATAD2A, TNIK, LMNB1, COX15, PLS3, LOC100130275, ACVR2A, SNORD61, CLEC2B,
LRRC42, TMEM240, LHFPL3, NAGLU, DPY19L2P4, ZMAT1, SNAP23, FAM76B, CMPK2, PRDM10-DT, MRPL57, CHST3, CLPB, RALB, ZNF337, EXOSC8, FBN2, PANK4, ADAMTS5, TGFB3, SGCD, RAET1G, CIT, PTGER3, ARHGAP20,
LOC401431, DLX6, MAST2, LOC100130451, RPP38-DT, ARHGAP11B, LAMTOR5, TOR4A, SLC6A4, CLTC, SLC41A1, POLA1, ARHGEF11, TMEM64, TRAFD1, BAG2, TBXA2R, PAX9, SGK3, ACVRL1, ZNF763, LOC100128338, CLUHP3, BMP8A, MYO1D,
ZFR, DRC1, NOTCH2NLA, OTUD3, FAABTP, LOC400027, NME3, FMN1, UBE2H, COXFA4L2, AVEN, RPRD1A, NUDT5, SUPT16H, POGK, PRKD1, LOC439994, LOC220729, CORO2B, IP6K1, TEKT1, CRIP3, TGOLN2, H2BC26

Gene set: H3K4me3 fibroblast of skin of abdomen hg19
